# semen

Organism: Homo sapiens
Source: Harmonizome dataset TISSUES Curated Tissue Protein Expression Evidence Scores
Set type: tissue
Association: protein-tissue associations by integrating evidence from manual literature curation
Measurement: association by literature curation

A viscid whitish fluid of the male reproductive tract consisting of spermatozoa suspended in secretions of accessory glands. (BRENDA Tissue and Enzyme Source Ontology, BTO_0001230)

Genes (39):
PPP6R3, SPATA6, SPOCK1, OR7A5, ODF1, H3C6, AKAP3, H3C3, PRSS8, OR7A10, WFDC2, H3C4, ATP1B1, H3C10, IZUMO4, SPACA3, SPINK2, RLN1, PRM2, WARS1, CD84, H3C12, EXO1, MSMB, H3C11,
PTGDS, PAEP, LTF, CD46, DNAI1, AKAP4, H3C8, XPA, USPL1, H3C2, RLN2, H3C7, H3C1, CCIN
